GO term: NAD binding
Species: Candida albicans SC5314
Database: Gene Ontology annotations
Description: Binding to nicotinamide adenine dinucleotide, a coenzyme involved in many redox and biosynthetic reactions; binding may be to either the oxidized form, NAD+, or the reduced form, NADH.
Identifier: GO:0051287
Synonyms: nicotinamide adenine dinucleotide binding
Parent terms: is a adenyl nucleotide binding
Child terms with annotated genes: NAD+ binding (6)
Aspect: molecular function
Evidence codes: IDA direct assay; IEA electronic annotation

Genes annotated directly (1):
- LYS12 (homoisocitrate dehydrogenase): enables, IDA PMID:23107040; IEA

Genes annotated directly: enables, IEA (25):
GOR1, HST2, HIS4, IFM3, CAALFM_C201630WA, CAALFM_C405390WA, NUC2, IDP2, GPD2, IDH1, HOM2, SER33, MAE1, NDH51, CAALFM_C503770CA, TDH3, FDH1, GPD1, ARG5,6, CAALFM_C210070WA, IDP1, HPD1, CAALFM_C208850CA, LEU2, IDH2

Further genes annotated to more specific terms (5):
CAALFM_C102740CA HST1 HST3 SIR2 TYR1
